# Mixed

Organism: Homo sapiens
Source: Enrichr library Tissue Protein Expression from ProteomicsDB
Set type: proteins with high abundance in a cell line or tissue by mass spectrometry
Resource: https://www.proteomicsdb.org/

Genes (301):
ABCA15P, ABCG5, ACTL8, AKIP1, ANGEL1, ANKDD1B, ANKRD30BL, ANKRD9, ARL13A, ARMS2, ARSJ, ART5, ASB13, ASB7, ASIC3, B3GALNT2, BEX5, BHLHE23, BMP10, BMP5, BSX, BTG1, C10orf71, C11orf65, C16orf54,
C16orf82, C1QTNF4, C1QTNF8, C22orf15, C9orf163, CA7, CAMK1G, CAPN14, CATR1, CBY3, CCDC122, CCKBR, CCNJ, CCNO, CCNP, CDH22, CDH9, CER1, CFAP92, CHAC1, CHRNA1, CHRNB1, CLCA3P, CNGA1, COL9A3,
CSTL1, CTNS, CYP27B1, DAOA, DCAF4L2, DCSTAMP, DDI2, DEFB112, DLX3, DNAJC28, DORIP1, DUSP13B, EGFL7, EGFL8, EOMES, EPAS1, ETV7, FAM151B, FAM182A, FAM27D1, FBXL16, FBXO40, FGF19, FOXH1, FOXI1,
FOXO6, FRMD6-AS1, FTHL17, GATA5, GIN1, GJB5, GLB1L3, GOLT1A, GPR119, GPR150, GPR160, GPR174, GRHL2, GRIA1, GRK1, HEMK1, HES2, HILPDA, HIPK2, HIPK3, HLA-DQA2, HLF, HOXA2, HOXA5, HOXB9,
HOXC6, HOXD12, HRH2, HTR3C, ID2, IFNA14, IFNB1, IGFBPL1, IHO1, IL17A, IL17RD, INSC, IQCH, IRX6, ITK, KCNA1, KCNF1, KCNG1, KCNJ15, KCNMB3, KCNT1, KITLG, KLK15, KLRC3, KRABD1,
KRTAP19-5, KRTAP6-1, LAG3, LBX2, LCE3D, LINC00310, LINC00313, LINC00470, LINC01546, LINC02875, LINC03122, LRFN1, LRIG2, LRIG3, LRRC24, LRRC34, LRRC38, LRRN2, MAB21L3, MAEL, MAP3K10, MBD6, MEIS3P2, MFRP, MS4A7,
MSL3B, MTLN, MUC15, MYB, MYOD1, NANOS1, NHLRC1, NICN1, NKAIN1, NKX2-8, NLGN2, NLGN4Y, NMU, NPAS3, NPAS4, NTF4, NTN3, NXF3, ODAD3, OLIG3, OPN3, OR14C36, OR2A5, OR2S2, OR4S2,
OR6J1, OTOGL, OTX2, P2RY8, PARM1, PCDH20, PCDHA4, PCDHAC1, PCDHGA3, PCDHGA5, PDCL2, PDE11A, PDZD9, PEX2, PEX7, PGAP2, PILRB, PITX1, PKD1L3, PLEKHG7, PLSCR2, PNPLA3, POLR3K, POU3F3, PPP1R27,
PRDM9, PRM2, PRRX2, PSMB11, RARB, RBM11, RND2, RNF133, RNF145, RNF207, RORB, RRM2, RSPH14, RUBCNL, SAT1, SCN1B, SEMA4F, SHLD2, SIX6, SLC13A4, SLC18A1, SLC1A2, SLC35D2, SLC45A3, SLC47A2,
SLFN12L, SLITRK2, SNAI3, SNRNP25, SNX32, SPATS1, SPINK6, SPMIP4, SPMIP7, SPSB1, SSX2, SSX4, ST6GALNAC3, STEAP1B, SYNPR, TADA2A, TAS1R2, TBX5, TBX6, TINAG, TLCD2, TLR4, TMEM125, TMEM129, TMEM185A,
TNFRSF10D, TRIM31, TSPAN5, TSPO, TTC32, TTLL2, UBOX5, UGT2B11, UGT3A2, USP44, VGLL3, WHAMMP3, WNT11, WNT3, WNT8A, ZIC3, ZNF10, ZNF12, ZNF133, ZNF136, ZNF189, ZNF263, ZNF30, ZNF300, ZNF436-AS1,
ZNF445, ZNF490, ZNF493, ZNF502, ZNF543, ZNF548, ZNF578, ZNF581, ZNF610, ZNF616, ZNF628, ZNF670, ZNF682, ZNF692, ZNF7, ZNF724, ZNF736, ZNF793, ZNF813, ZNF83, ZNF84, ZNF845, ZNF850, ZNF865, ZNF875,
ZNF90
